GO term: t-UTP complex
Species: Schizosaccharomyces pombe
Database: Gene Ontology annotations
Description: A protein complex that forms a subcomplex of the 90S preribosome and is required for the subsequent assembly of the rest of the preribosome. In S. cerevisiae, it is composed of Utp5p, Utp4p, Nan1p, Utp8p, Utp9p, Utp10 and Utp15p.
Identifier: GO:0034455
Synonyms: Nan1p-containing subcomplex of 90S preribosome
Parent terms: is a nuclear protein-containing complex; part of nucleolus
Aspect: cellular component
Evidence codes: IBA biological aspect of ancestor; ISO sequence orthology

Genes annotated directly (1):
- utp4 (U3 snoRNP protein Utp4): part of, IBA

Genes annotated directly: part of, ISO (4):
- nan1 (U3 snoRNP-associated protein Nan1)
- utp15 (U3 snoRNP protein Utp15)
- utp5 (U3 snoRNP-associated protein Utp5)
- utp8 (protein Utp8)
